CP5
Caenorhabditis elegans, WormBase anatomy annotations

Male specific motor neuron in ventral cord

Identifier: WBbt:0004893
Parent terms: is a CP neuron; is a serotonergic neuron

Genes expressed here (4):
- bas-1 (Aromatic-L-amino-acid decarboxylase): WBPaper00024422
- srj-21 (Serpentine Receptor, class J): WBPaper00053510
- srj-22 (Serpentine Receptor, class J): WBPaper00053510
- tph-1 (Biopterin-dependent aromatic amino acid hydroxylase family profile domain-containing protein): WBPaper00060815
